Organism: Homo sapiens
Source: Harmonizome dataset DisGeNET Gene-Phenotype Associations
Set type: phenotype
Association: gene-phenotype associations curated from genetic association studies
Measurement: genetic association by data aggregation from genome-wide association and other genetic association studies

Genes (50):
AIFM1, ADCY5, PEX14, DEAF1, TBCK, OXR1, PEX19, SNAP25, PLAA, PEX13, RHOBTB2, SOX5, CACNA1B, BRAF, NSD1, H3-3A, MECP2, MN1, SZT2, IQSEC1, COQ8A, AGRN, SPAST, HNRNPK, MEFV,
MYO9A, POMT1, SLC18A3, PIGA, CHAT, SYT2, COL13A1, TH, SLC5A7, NTNG2, VAMP1, ST3GAL3, FHIP2A, PTPN11, TBR1, RNASEH2B, VPS11, ASXL1, P4HTM, CDKL5, CNTNAP1, KDM6A, SLC25A1, CEP290, TUBB4A

Gene list: Central Hypotonia
Reduced muscle tone secondary to an abnormality of the central nervous system. (Human Phenotype Ontology, HP_0011398)
Link: https://www.disgenet.org/browser/0/1/0/C1842364
